Disease: autosomal dominant intellectual developmental disorder 56
Species: Drosophila melanogaster
Database: Alliance of Genome Resources disease annotations
Description: An autosomal dominant intellectual developmental disorder that is characterized by global developmental delay, intellectual disability and in most cases hypotonia, delayed walking, poor fine motor skills, and poor or absent speech that has material basis in heterozygous mutation in the CLTC gene on chromosome 17q23.
Identifier: DOID:0080226
Synonyms: autosomal dominant mental retardation 56; CLTC-RELATED CONDITION; INTELLECTUAL DISABILITY, AUTOSOMAL DOMINANT 56; MRD56
Parent terms: is a autosomal dominant intellectual developmental disorder
Evidence codes: IEA electronic annotation

Associated genes (1):
- Chc (Clathrin heavy chain): implicated via orthology, IEA based on CLTC (Hsa)
